Disease: fatal familial insomnia
Species: Homo sapiens
Database: Alliance of Genome Resources disease annotations
Description: A prion disease that is characterized by insomnia, hallucinations, dementia and death, located in the brain.
Identifier: DOID:0050433
Synonyms: familial fatal insomnias; FFI
Parent terms: is a prion disease; is a Sleep Initiation and Maintenance Disorders
Evidence codes: IAGP association of genotype and phenotype; IEA electronic annotation; IEP expression pattern

Associated genes (3):
- MIR146A (microRNA 146a): implicated, IAGP PMID:29216791
- NEFL (neurofilament light chain): marker, IEP PMID:30048013
- PRNP (prion protein (Kanno blood group)): implicated via orthology, IEA based on Prnp (Mmu) | implicated, IAGP
